Organism: Rattus norvegicus
Source: miEAA, MNDR precursor

microRNAs (1):
rno-mir-200b

microRNA set: Diabetes mellitus
